Compound: PD228429
Species: Homo sapiens
Database: Probes & Drugs

Targets (10):
- ALDH1A1 (aldehyde dehydrogenase 1 family member A1): biochemical pActivity 4.75
- CYP1A2 (cytochrome P450 family 1 subfamily A member 2): biochemical pActivity 5.85
- CYP2C19 (cytochrome P450 family 2 subfamily C member 19): biochemical pActivity 5.8
- CYP2C9 (cytochrome P450 family 2 subfamily C member 9): biochemical pActivity 5.15
- CYP3A4 (cytochrome P450 family 3 subfamily A member 4): biochemical pActivity 5.0
- FTL (ferritin light chain): biochemical pActivity 4.85
- HTT (huntingtin): biochemical pActivity 4.65
- KMT2A (lysine methyltransferase 2A): biochemical pActivity 4.9
- MAPT (microtubule associated protein tau): biochemical pActivity 4.8
- MEN1 (menin 1): biochemical pActivity 4.9
